corneal endothelial dystrophy
Homo sapiens, Alliance of Genome Resources disease annotations

A corneal dystrophy that affects the corneal endothelium and/or the descemet membrane.

Identifier: DOID:0060443
Synonyms: dystrophy of corneal endothelium; endothelial dystrophy
Parent terms: is a corneal dystrophy
Child terms with annotated genes: congenital hereditary endothelial dystrophy of cornea (1); Fuchs' endothelial dystrophy (9)
Evidence codes: IAGP association of genotype and phenotype

Associated genes (1):
- PRDX3 (peroxiredoxin 3): implicated, IAGP

Further genes annotated to more specific terms (9):
- AGBL1 (AGBL carboxypeptidase 1)
- C3 (complement C3)
- CDKN1A (cyclin dependent kinase inhibitor 1A)
- CLU (clusterin)
- COL8A2 (collagen type VIII alpha 2 chain)
- LOXHD1 (lipoxygenase homology PLAT domains 1)
- SLC4A11 (solute carrier family 4 member 11)
- TCF4 (transcription factor 4)
- ZEB1 (zinc finger E-box binding homeobox 1)
